Organism: Dictyostelium discoideum
Source: Gene Ontology annotations
Aspect: biological process
Evidence codes: IEA electronic annotation

Genes annotated directly (1):
- nip7: involved in, IEA

Further genes annotated to more specific terms (25):
DDB_G0279205, DDB_G0288135, esf2, DDB_G0272686, DDB_G0295715, fsjB, eftud1, mdn1, pwp2, mrt4, rrs1, DDB_G0269830, rps14, eIF6, rps28, sbds, DDB_G0293938, rps19, rpsA, bxdc1, DDB_G0268990, bxdc2, DDB_G0267572, rpl5, DDB_G0288609

GO term: ribosome assembly
The aggregation, arrangement and bonding together of the mature ribosome and of its subunits.
Identifier: GO:0042255
Parent terms: is a membraneless organelle assembly; part of ribosome biogenesis
Child terms with annotated genes: ribosomal large subunit assembly (14); ribosomal small subunit assembly (8); cytosolic ribosome assembly (4); mitochondrial ribosome assembly (4)
